Organism: Homo sapiens
Source: Enrichr library Allen Brain Atlas 10x scRNA 2021
Set type: marker genes of a cell type
Resource: https://portal.brain-map.org/

Up-regulated or higher (17):
RPS6KA5, CAPZB, GNG12, GNG12-AS1, SYT17, HIPK2, EPS8, LOC101928989, COL16A1, LOC105379067, ADAM33, NTN4, TTN, LOC105379081, SLCO5A1, OCA2, MEGF11

Down-regulated or lower (156):
AASDHPPT, ABCB10, ABCC5, ADGRL2, AKAP11, AP2B1, APBB2, APLP2, ARHGAP20, ARHGAP44, ARHGEF11, ASTN2, ATL1, ATN1, ATRNL1, B4GALT6, BICDL1, C5orf24, CACNA1E, CADM1, CALM3, CALN1, CALY, CAMK1D, CAP2,
CD47, CDH18, CDH2, CEP126, CEP290, CHD5, CIT, CNTN1, CSMD1, CTTNBP2, DDB1, DDHD1, DDX24, DYNC1I2, EFR3A, ELAVL3, ELAVL4, EPB41L1, ERLEC1, FAR2, FBXO34, FHIT, FRMD5, FRRS1L, GALNT11,
GNAO1, GPR155, GRIN1, GRK3, GRM5, HERC4, HSPA12A, ICA1L, INPP4A, JPX, KCNH7, KHDRBS3, LARP1B, LOC105372733, LOC105379251, LOC202181, LOC728730, LONRF2, LRRC49, LRRC8B, MAPT, MARK1, MCF2L2, MCTP1, ME3,
MECP2, MEG8, MEGF8, MFSD8, MIAT, MIPOL1, MIR100HG, MPPED1, MTCL1, MTCL3, MYO6, NAALAD2, NAV1, NEK10, NEXMIF, NFASC, NIN, NORAD, NR3C1, NRSN1, NRSN2, ODF2L, OSBPL3, PAK5, PCCA,
PDE4DIP, PEBP1, PHACTR3, PICALM, PIGU, PLCL2, PLEKHM3, PNMA2, PPM1K, PPP3CC, PRKAR1B, PSD3, RAP1GDS1, RBM12B, RNF138, RNF175, RNMT, RPL7A, RUNDC3B, RYR2, SAFB2, SCAMP5, SEPTIN11, SERPINI1, SGPP1,
SGSM1, SH3GL2, SHTN1, SLC16A7, SLC24A2, SLC38A1, SLC4A8, SNPH, SORBS2, SPECC1, SRGAP3, SRP9, SRRM3, STMN2, SV2A, SYP, TARDBP, TASP1, TJP1, TMEM59L, TMOD2, TNPO1, TTLL7, TUBA1B, TULP4,
UBE4B, UNC5D, UVRAG, WDR19, ZBTB38, ZHX3

Gene set: Human Inh L1 PVALB SST ASIC4
